NONHSAG048545
Homo sapiens, miEAA, NPInter mature

microRNAs (4):
- hsa-miR-340-5p
- hsa-miR-212-5p
- hsa-miR-132-3p
- hsa-miR-202-3p
